decreased body height
Mus musculus, Mouse Genome Informatics, Mammalian Phenotype annotations of single-gene genotypes

decreased shoulder to floor distance compared to controls

Identifier: MP:0001255
Synonyms: decreased height; reduced body height; reduced height; short stature
Parent terms: is a abnormal body height; is a decreased body size

Genes whose perturbation gives this phenotype (26):
- Erp44 (endoplasmic reticulum protein 44): Erp44<m1Anu>/Erp44<m1Anu>
- Herc1 (HECT and RLD domain containing E3 ubiquitin protein ligase family member 1): Herc1<tbl>/Herc1<tbl> PMID:20041218
- Tgfb1 (transforming growth factor, beta 1): Tgfb1<tm1(Tgfb3)Kul>/Tgfb1<tm1(Tgfb3)Kul> PMID:24056369
- Mir140 (microRNA 140): Mir140<tm1.1Asah>/Mir140<tm1.1Asah> PMID:20466812
- Nppc (natriuretic peptide type C): Nppc<tm1.1Fgr>/Nppc<tm1.1Fgr> PMID:19805384
- Dnm3os (dynamin 3, opposite strand): Dnm3os<tm1Tkk>/Dnm3os<tm1Tkk> PMID:18985749
- Nkx3-2 (NK3 homeobox 2): Nkx3-2<tm1.1Tlu>/Nkx3-2<tm1.1Tlu> PMID:10572046; Nkx3-2<tm1Bobh>/Nkx3-2<tm1Bobh> PMID:10449756; Nkx3-2<tm1Tlu>/Nkx3-2<tm1Tlu> PMID:10572046
- Dll1 (delta like canonical Notch ligand 1): Dll1<m1Mhda>/Dll1<+> PMID:19562077; Dll1<tm1Gos>/Dll1<+> PMID:19562077
- Hgs (HGF-regulated tyrosine kinase substrate): Hgs<tn>/Hgs<tn> PMID:6024256
- Scube2 (signal peptide, CUB domain, EGF-like 2): Scube2<tm1.1Rbya>/Scube2<tm1.1Rbya> PMID:25639508
- Med1 (mediator complex subunit 1): Med1<tm1Rgr>/Med1<+> PMID:10882104
- Fgfrl1 (fibroblast growth factor receptor-like 1): Fgfrl1<tm1.1Ptew>/Fgfrl1<tm1.1Ptew> PMID:19383940
- Acp2 (acid phosphatase 2, lysosomal): Acp2<nax>/Acp2<nax> PMID:15503243
- Tent5a (terminal nucleotidyltransferase 5A): Tent5a<m1Mhda>/Tent5a<m1Mhda> PMID:26803617
- Flnb (filamin, beta): Flnb<skm2>/Flnb<skm2> PMID:23979929
- Wwtr1 (WW domain containing transcription regulator 1): Wwtr1<tm1Whun>/Wwtr1<tm1Whun> PMID:17251353
- Runx3 (runt related transcription factor 3): Runx3<tm3.1Yg>/Runx3<tm3.1Yg> PMID:25605327
- Lrrk1 (leucine-rich repeat kinase 1): Lrrk1<tm1.1Smo>/Lrrk1<tm1.1Smo> PMID:23526378
- Lpar1 (lysophosphatidic acid receptor 1): Lpar1<tm1Mcox>/Lpar1<tm1Mcox> PMID:14697676
- Mgp (matrix Gla protein): Mgp<tm1Kry>/Mgp<tm1Kry> PMID:9052783
- Rit1 (Ras-like without CAAX 1): Rit1<tm1.1Tumg>/Rit1<+> PMID:30898653
- Ihh (Indian hedgehog): Ihh<tm1Amc>/Ihh<tm1Amc> PMID:10465785
- Ctsk (cathepsin K): Ctsk<tm1Ypl>/Ctsk<tm1Ypl> PMID:17210673
- Tmem53 (transmembrane protein 53): Tmem53<em1Ikeg>/Tmem53<em1Ikeg> PMID:33824347; Tmem53<em2Ikeg>/Tmem53<em2Ikeg> PMID:33824347; Tmem53<em3Ikeg>/Tmem53<em3Ikeg> PMID:33824347
- Smpd3 (sphingomyelin phosphodiesterase 3, neutral): Smpd3<tm1Wst>/Smpd3<tm1Wst> PMID:15764706
- Lmna (lamin A): Lmna<tm2Stw>/Lmna<tm2Stw> PMID:12748643
